Cell type: Muscle cells, Multiple tissues
Species: Mus musculus
Database: singleCellBase
Subtypes: Smooth muscle cells; Vascular smooth muscle cells
Papers: Single-Cell Transcriptome Atlas of Murine Endothelial cellss | Generation of a p16 Reporter Mouse and Its Use to Characterize and Target p16 high Cells In Vivo
Tissue: Multiple tissues

Markers, PMID 32059779 (1):
- Acta2 (actin alpha 2, smooth muscle, aorta)

Markers, PMID 32949498 (8):
Cnn1, Lrp2, Spp2, Tagln, Acta2, Sparcl1, Myl9, Mylk
